Organism: Homo sapiens
Source: Enrichr library Rummagene signatures
Set type: gene sets mined from supplementary tables of open-access papers
Resource: https://rummagene.com/

Labelled up (139):
A1BG ACTN1 ADTRP AK5 ANTKMT ANXA2R APBA2 APBB1 ARFRP1 ARL6IP5 ARNT BCL2 BEX3 BOD1 BOD1L2 CALHM6 CAPG CAT CCR7 CD300A CD55 CD79B CD8B CD8B2 CENPK
CISH CITED4 CRYBG1 CTSG CYB561A3 CYB5A DACT1 DEFA5 DPH5 DPP4 DPYD DUSP1 EEF1B2 EIF4EBP3 ELANE FAM13A FCGR3A FCGR3B FKBP5 FOS GGPS1 GIMAP1 GIMAP4 GIMAP5 GIMAP7
GLUL GPR160 GPR171 HBA1 HBA2 HBB HBD HBE1 HDHD2 HLA-DRA HSD17B4 HSPB1 HVCN1 IFI27 IFI27L1 IFI27L2 IFNGR2 IL2RA IL4R IL6R IL7R IMPDH2 IRF8 ITGA6 LBH
LDLRAP1 LPAR6 LRRC75A LYZ MAN1C1 MAPKAPK3 MID1IP1 MPO MYB MYL12A MYL12B NDFIP1 NME4 NPDC1 OXNAD1 PACSIN2 PCMTD1 PDE4B PIM1 PPIL3 PRTN3 PTGER2 PYCR2 RGCC RPL18
RPS17 RPS28 RPS5 S100A8 S100A9 SELENOH SESN1 SESN3 SH3YL1 SHISAL2A SLC25A37 SLC40A1 SNX19 SOCS1 SOCS2 SPINT2 SRGN SRSF5 SSBP2 STMN3 STRADB TAGAP TCEA3 TCL1A TMEM250
TMEM35B TMEM63A TNFSF8 TOB1 TRAT1 TSPAN18 TSPAN3 TXK UBQLN2 UGCG YBEY YBX3 ZNF585A ZNF585B

Gene list: PMC4636226-pone.0141171.s004.xls-Genes UP mRNA-Unnamed 14
Study: PMC4636226
